Gene list: CD1D
Species: Homo sapiens
Database: Harmonizome dataset Pathway Commons Protein-Protein Interactions
Description: CD1d molecule. This gene encodes a divergent member of the CD1 family of transmembrane glycoproteins, which are structurally related to the major histocompatibility complex (MHC) proteins and form heterodimers with beta-2-microglobulin. The CD1 proteins mediate the presentation of primarily lipid and glycolipid antigens of self or microbial origin to T cells. The human genome contains five CD1 family genes organized in a cluster on chromosome 1. The CD1 family members are thought to differ in their cellular localization and specificity for particular lipid ligands. The protein encoded by this gene localizes to late endosomes and lysosomes via a tyrosine-based motif in the cytoplasmic tail. [provided by RefSeq, Jul 2008] (NCBI Entrez Gene Database, 912)
Link: http://www.ncbi.nlm.nih.gov/gene/912
Set type: interacting protein
Association: protein-protein associations from low-throughput or high-throughput protein-protein interaction data
Measurement: association by data aggregation

Genes (10):
- P4HTM (prolyl 4-hydroxylase, transmembrane)
- P4HB (prolyl 4-hydroxylase subunit beta)
- PDIA3 (protein disulfide isomerase family A member 3)
- HNF4A (hepatocyte nuclear factor 4 alpha)
- B2M (beta-2-microglobulin)
- PTPRC (protein tyrosine phosphatase receptor type C)
- CANX (calnexin)
- CALR (calreticulin)
- HLA-DRA (major histocompatibility complex, class II, DR alpha)
- CD74 (CD74 molecule)
